Organism: Bos taurus
Source: Gene Ontology annotations
Aspect: biological process
Evidence codes: IBA biological aspect of ancestor; IEA electronic annotation; ISS sequence or structural similarity

Genes annotated directly (6):
- MAPKAP1 (MAPK associated protein 1): involved in, ISS; IBA; IEA
- MTOR (mechanistic target of rapamycin kinase): involved in, IEA
- RICTOR (RPTOR independent companion of MTOR complex 2): involved in, IBA
- PRR5L (proline rich 5 like): involved in, IEA; ISS; IBA
- SYAP1 (synapse associated protein 1): involved in, IEA
- MLST8 (MTOR associated protein, LST8 homolog): involved in, IEA; ISS

GO term: TORC2 signaling
A series of intracellular molecular signals mediated by TORC2; TOR (rapamycin-insensitive companion of TOR) in complex with at least Rictor (regulatory-associated protein of TOR), or orthologs of, and other signaling components.
Identifier: GO:0038203
Synonyms: TORC2 signal transduction
Parent terms: is a TOR signaling
